Organism: Homo sapiens
Source: Harmonizome dataset GO Biological Process Annotations
Set type: biological process
Association: gene-biological process associations from curated gene annotations
Measurement: association by literature curation

Genes (11):
- SERPINF2 (serpin family F member 2)
- ACE2 (angiotensin converting enzyme 2)
- AGTR2 (angiotensin II receptor type 2)
- ENPEP (glutamyl aminopeptidase)
- NOX1 (NADPH oxidase 1)
- AGT (angiotensinogen)
- AGTR1 (angiotensin II receptor type 1)
- RPS6KA2 (ribosomal protein S6 kinase A2)
- CYBA (cytochrome b-245 alpha chain)
- DRD3 (dopamine receptor D3)
- ACE (angiotensin I converting enzyme)

Set: regulation of systemic arterial blood pressure by renin-angiotensin
The process in which renin-angiotensin modulates the force with which blood passes through the circulatory system. (Gene Ontology, GO_0003081)
Link: http://amigo.geneontology.org/amigo/term/GO:0003081
